Organism: Homo sapiens
Source: Harmonizome dataset DisGeNET Gene-Disease Associations
Set type: disease
Association: gene-disease associations curated from genetic association studies
Measurement: genetic association by data aggregation from genome-wide association and other genetic association studies

Genes (406):
ADAM9, AHR, AKT1, ALB, ALK, ALKBH2, ALKBH3, ANGPTL4, ANKRD36B, ANXA10, APEX1, APOBEC3B, AQP3, AR, ARHGEF7, ARID1A, ARIH1, ASCC1, ATG7, ATM, ATP7A, ATR, AURKA, AXIN2, BAP1,
BAX, BCAM, BCHE, BCL2, BGN, BOK, BRCA2, BRINP1, BSG, BST2, BUB1B, CA2, CAD, CASP3, CASP4, CBX7, CBX8, CCAR2, CCL18, CCN2, CCN4, CCND1, CCNE1, CD163, CD24,
CD274, CD40, CD44, CD74, CDC20, CDC42EP3, CDKN1A, CDKN2A, CDX2, CEACAM3, CEACAM5, CEACAM7, CEBPA, CEBPD, CHEK1, CHEK2, CHI3L1, CISH, CKAP4, CKS1B, CLDN5, CMAS, CNR1, CREBBP, CRYZ,
CSAG2, CSAG3, CST3, CSTF2, CTAG1A, CTAG1B, CTHRC1, CTLA4, CTNNA3, CTNNB1, CUL1, CXCL8, CYBB, CYP1B1, CYP2A13, CYP2E1, DAB2, DAB2IP, DACH2, DAPK1, DCN, DCTN6, DDIT3, DDR2, DECR1,
DEDD, DEPDC1, DHCR24, DLC1, DLL1, DNER, DNMT1, DNMT3A, DNMT3B, DOC2A, DPP4, DUSP1, EFNA1, EGF, EGFR, EIF4E, EIF4EBP1, EIF5A2, ELAVL2, ELAVL3, ELK1, EMP2, EMP3, ENG, EPHA2,
EPHA3, EPHB2, ERBB2, ERBB3, ERCC1, ERCC2, ESR1, ESR2, EZH2, FABP2, FASN, FGF19, FGF21, FGF23, FGF7, FGFR1, FGFR2, FGFR3, FHIT, FN1, FOLH1, FOXA1, FOXA2, FOXM1, GAB1,
GABPA, GATA3, GDE1, GDF15, GEM, GFRA3, GLS2, GPBAR1, GPR87, GPT, GPX2, GRIK2, GSN, GSTK1, GSTM1, GSTM2, GSTO1, GSTO2, GSTP1, GSTT1, GZMB, HAMP, HAS3, HDAC1, HDAC2,
HDAC3, HDAC4, HDAC5, HDAC6, HDAC8, HDAC9, HEPACAM, HIF1A, HLA-A, HLA-DMA, HMGB1, HMOX1, HNF1B, HOXB13, HPGDS, HRAS, HSPA1A, HSPA1B, HSPA2, HSPA5, IDH2, IFI27, IFNA1, IFNA13, IFNA17,
IFNA2, IFNL2, IGF1, IGF1R, IGFBP5, IL6, IMP3, INHBA, IRF3, ISYNA1, JAK1, KAT2A, KAT2B, KCNK17, KCNN3, KDM6A, KDR, KIF20B, KISS1, KISS1R, KPNA2, KRAS, KRT14, KRT17, KRT18,
KRT19, KRT20, KRT5, L1CAM, LARGE2, LGALS4, LGALS9, LIAT1, LMLN, LMNA, LUM, MAD2L1, MAGEC2, MAP2K7, MAPK1, MBD2, MCM10, MET, MIB1, MKI67, MLH1, MMD, MME, MMP2, MMP9,
MMUT, MPO, MSH2, MSMB, MST1, MT-CO2, MTHFR, MTOR, MTR, MUC1, MXI1, MYB, MYC, MYOG, NACC1, NAIP, NCAM1, NCOA3, NDN, NECTIN4, NFATC1, NFE2L2, NFKB1, NID2, NKX2-1,
NLRP4, NLRP9, NME5, NOS2, NOS3, NOTCH1, NOTCH3, NR3C1, NUMA1, OGG1, OPN1LW, PAG1, PAX8, PCBP4, PDCD1, PDCD1LG2, PDGFRB, PECAM1, PHB1, PIAS1, PIK3CA, PIK3CB, PIK3CD, PIK3CG, PIK3R1,
PINX1, PKM, PLA2G4A, PLEK, PLK1, PMS2, POU5F1, PPL, PRAME, PRMT5, PSG2, PSMD9, PTEN, PTGS2, PTOV1, PTP4A3, RAF1, RASSF1, RECK, REN, RING1, RNF2, ROR2, RORA, RPE65,
RPS6KB1, RRM2, RRM2B, RSF1, S100A1, S100A4, S100B, SATB2, SDC1, SFXN1, SGSM3, SH3BGRL3, SH3GL2, SIRT6, SKP2, SLC16A3, SLC16A4, SLCO6A1, SLITRK6, SMAD3, SMUG1, SOCS3, SOX2, SOX4, SPARCL1,
STAG2, STAT3, STMN1, SULF1, SULT1A1, SYP, TARBP2, TERT, TFPI, TGFB1, TGFB2, TGFBI, THBD, THBS1, TICAM2, TIMM8A, TLR10, TLR2, TLR6, TLR7, TMED7, TMED7-TICAM2, TMEM67, TMPRSS13, TMSB4X,
TMX1, TNC, TNF, TNFAIP2, TNFAIP6, TNFRSF12A, TOMM34, TP53, TP53BP1, TP63, TRAP, TRPM8, TRPV2, TSC2, TUG1, TWIST1, UBQLN2, UGT2B7, UPK2, UPK3A, USP28, UVRAG, VEGFA, VIM, WNT5A,
WWOX, XPO5, XRCC1, ZNF654, ZNF671, ZNRD2

Gene set: Urothelial Carcinoma
Link: https://www.disgenet.org/browser/0/1/0/C2145472
